# hsa-miR-6793-5p

Organism: Homo sapiens
Source: DIANA-TarBase v9

Targets supported by HITS-CLIP (4):
- BAZ2A (bromodomain adjacent to zinc finger domain 2A)
- NEK7 (NIMA related kinase 7)
- PFKP (phosphofructokinase, platelet)
- PLD3 (phospholipase D family member 3)
